# cardiac conduction

Organism: Xenopus tropicalis
Source: Gene Ontology annotations
Aspect: biological process
Evidence codes: IBA biological aspect of ancestor

Transfer of an organized electrical impulse across the heart to coordinate the contraction of cardiac muscles. The process begins with generation of an action potential (in the sinoatrial node (SA) in humans) and ends with a change in the rate, frequency, or extent of the contraction of the heart muscles.

Genes annotated directly (3):
- scn2b (sodium voltage-gated channel beta subunit 2): involved in, IBA
- LOC100496654 (uncharacterized LOC100496654): involved in, IBA
- scn4b (sodium voltage-gated channel beta subunit 4): involved in, IBA

Further genes annotated to more specific terms (6):
- kcnh2 (potassium channel, voltage gated eag related subfamily H, member 2)
- gja5 (gap junction protein alpha 5)
- kcnh6 (potassium channel, voltage gated eag related subfamily H, member 6)
- scn1b (sodium channel, voltage gated, type I beta subunit)
- kcne1 (potassium channel, voltage gated subfamily E regulatory beta subunit 1)
- scn3b (sodium channel, voltage gated, type III beta subunit)

Identifier: GO:0061337
Parent terms: is a regulation of heart contraction
Child terms with annotated genes: cell communication involved in cardiac conduction (1); regulation of heart rate by cardiac conduction (5)
